16597596-TableS3-3
Homo sapiens, Harmonizome dataset GeneSigDB Published Gene Signatures

Study: PMID:16597596
Link: http://genesigdb.org/genesigdb/signaturedetail.jsp?signatureId=16597596-TableS3-3
Set type: PubMedID
Association: gene-PubMedID associations by PubMedID of publication reporting gene signature
Measurement: association by data aggregation

Genes (43):
ANXA5, BRD1, CD1D, CD247, CD86, CYBB, CYRIA, DHRS3, DYNLL1, E2F3, ELF4, EVI2B, FCGR2A, FGL2, HERPUD1, HLA-DMB, HLA-DPB1, HLA-DRB3, HLA-F, IFI30, IFNGR1, IL10RA, KDM3A, KDM5B, LILRA4,
MIR22HG, PLOD2, PPP1R16B, PRCP, RALA, RYBP, SEC61B, SECISBP2L, SH2B3, TAB2, THEMIS2, TMED10, TMED5, TNFRSF1B, TRIM58, UBE2D1, VCAN, VEZF1
